# glycosylceramide flippase activity (GO:0140351)

Organism: Mus musculus
Source: miEAA, GO Annotations indirect mature

microRNAs (6):
mmu-miR-1199-5p mmu-miR-1897-5p mmu-miR-19a-3p mmu-miR-19b-3p mmu-miR-466l-3p mmu-miR-543-3p
